GO term: bile acid conjugation
Species: Canis lupus familiaris
Database: Gene Ontology annotations
Description: The process in which bile acids are covalently linked to taurine or glycine.
Identifier: GO:0002152
Parent terms: is a bile acid metabolic process
Aspect: biological process
Evidence codes: IEA electronic annotation

Genes annotated directly (1):
- BAAT (bile acid-CoA:amino acid N-acyltransferase): involved in, IEA
